Relations of Homo sapiens USP17L9P in curated interaction databases, through Pathway Commons

USP17L9P interacts with ADAMTS1 (BioGRID) [PMID 19615732]; BHLHE40 (BioGRID) [PMID 25202122]; BTF3 (BioGRID) [PMID 19615732]; LGMN (BioGRID) [PMID 19615732, 30906206]; NACA4P (BioGRID) [PMID 19615732]; SUDS3 (BioGRID) [PMID 22662218]; TRAF6 (BioGRID) [PMID 30906206]; USP17L2 (BioGRID) [PMID 19615732]; USP17L7 (BioGRID) [PMID 19615732].